microRNA set: positive regulation of ATP biosynthetic process (GO:2001171)
Species: Homo sapiens
Database: miEAA, GO Annotations indirect mature

microRNAs (143):
- hsa-let-7b-5p
- hsa-miR-1-3p
- hsa-miR-100-5p
- hsa-miR-10b-5p
- hsa-miR-1233-5p
- hsa-miR-124-3p
- hsa-miR-1249-5p
- hsa-miR-125a-5p
- hsa-miR-1260b
- hsa-miR-1277-5p
- hsa-miR-129-5p
- hsa-miR-1296-5p
- hsa-miR-1301-3p
- hsa-miR-1305
- hsa-miR-130a-3p
- hsa-miR-130b-3p
- hsa-miR-130b-5p
- hsa-miR-141-3p
- hsa-miR-148a-5p
- hsa-miR-181d-5p
- hsa-miR-183-5p
- hsa-miR-18a-3p
- hsa-miR-18a-5p
- hsa-miR-18b-5p
- hsa-miR-190a-3p
- hsa-miR-196a-5p
- hsa-miR-196b-5p
- hsa-miR-197-3p
- hsa-miR-19a-3p
- hsa-miR-19b-3p
- hsa-miR-204-5p
- hsa-miR-205-5p
- hsa-miR-21-5p
- hsa-miR-217-5p
- hsa-miR-22-3p
- hsa-miR-222-3p
- hsa-miR-23a-3p
- hsa-miR-24-3p
- hsa-miR-26b-5p
- hsa-miR-27a-3p
- hsa-miR-27a-5p
- hsa-miR-27b-3p
- hsa-miR-296-3p
- hsa-miR-29a-5p
- hsa-miR-30c-1-3p
- hsa-miR-30c-2-3p
- hsa-miR-3124-3p
- hsa-miR-3125
- hsa-miR-3177-3p
- hsa-miR-3185
- hsa-miR-32-3p
- hsa-miR-329-3p
- hsa-miR-335-3p
- hsa-miR-335-5p
- hsa-miR-33a-5p
- hsa-miR-340-5p
- hsa-miR-34a-5p
- hsa-miR-361-3p
- hsa-miR-361-5p
- hsa-miR-3613-3p
- hsa-miR-362-3p
- hsa-miR-3667-3p
- hsa-miR-3671
- hsa-miR-3689d
- hsa-miR-378a-3p
- hsa-miR-378a-5p
- hsa-miR-383-5p
- hsa-miR-3916
- hsa-miR-3920
- hsa-miR-3941
- hsa-miR-412-3p
- hsa-miR-421
- hsa-miR-425-3p
- hsa-miR-4286
- hsa-miR-429
- hsa-miR-4311
- hsa-miR-4426
- hsa-miR-4433a-3p
- hsa-miR-4524a-3p
- hsa-miR-4524b-3p
- hsa-miR-4647
- hsa-miR-4651
- hsa-miR-4662b
- hsa-miR-4668-5p
- hsa-miR-4699-5p
- hsa-miR-4714-5p
- hsa-miR-4735-3p
- hsa-miR-4753-3p
- hsa-miR-4755-3p
- hsa-miR-4768-3p
- hsa-miR-4772-5p
- hsa-miR-4775
- hsa-miR-4778-3p
- hsa-miR-4779
- hsa-miR-4789-3p
- hsa-miR-484
- hsa-miR-485-3p
- hsa-miR-485-5p
- hsa-miR-5006-5p
- hsa-miR-5011-5p
- hsa-miR-503-3p
- hsa-miR-5197-5p
- hsa-miR-519c-3p
- hsa-miR-519d-3p
- hsa-miR-548av-3p
- hsa-miR-548d-5p
- hsa-miR-548g-3p
- hsa-miR-548j-3p
- hsa-miR-5584-3p
- hsa-miR-5585-3p
- hsa-miR-5692a
- hsa-miR-603
- hsa-miR-607
- hsa-miR-608
- hsa-miR-6083
- hsa-miR-6089
- hsa-miR-615-3p
- hsa-miR-670-5p
- hsa-miR-6731-5p
- hsa-miR-6734-3p
- hsa-miR-6752-3p
- hsa-miR-6754-3p
- hsa-miR-6756-5p
- hsa-miR-6757-5p
- hsa-miR-6766-5p
- hsa-miR-6778-5p
- hsa-miR-6788-5p
- hsa-miR-6797-5p
- hsa-miR-6807-3p
- hsa-miR-6851-5p
- hsa-miR-6859-5p
- hsa-miR-6868-3p
- hsa-miR-6875-3p
- hsa-miR-6878-5p
- hsa-miR-744-5p
- hsa-miR-8064
- hsa-miR-8085
- hsa-miR-8485
- hsa-miR-9-3p
- hsa-miR-9-5p
- hsa-miR-92a-3p
- hsa-miR-935
- hsa-miR-98-5p
